Relations of Homo sapiens DMGDH in curated interaction databases, through Pathway Commons

DMGDH interacts with CUL4A (BioGRID) [PMID 32235678]; DHRS4 (BioGRID) [PMID 33961781]; H1-1 (IntAct/BioGRID) [PMID 30021884]; XPNPEP1 (BioGRID) [PMID 26344197].